Organism: Homo sapiens
Source: ChEA3 tissue library, retina
Content: genes co-expressed with the factor in samples of this tissue

Co-expressed genes (300):
FAM47E, HHLA2, TOGARAM2, ZNF670-ZNF695, AL023806.1, RP11-153M7.3, L2HGDH, GNRHR2, LIMS3, MUC3A, CFAP92, APOL4, SLC9A4, TMEM182, MYLK3, SCGB3A2, RP11-159F24.2, DNAH3, LINC02898, REXO1L1P, CFAP54, SPINK1, ZNF519, CYSLTR1, KCNJ15,
SPTLC3, PARP15, TMEM212, GBP4, ZNF675, CCDC122, REL, SHISA9, HHLA1, ACSM2A, GRAMD4P3, MTND5P32, GSTO2, KCNJ6, PPIAL4G, FBXO15, POTEB, SHC4, OPHN1, AC079753.4, XAF1, VWA3B, ALG11, OLA1P3, VNN3P,
SCIMP, C4orf36, ANKRD20A19P, ANKLE1, ZNF383, AC009299.4, MTRFR, WTIP, KCNMB1, GOLGA2P11, CYB5R4, ORC4, FCRL5, HELB, WFDC11, KLHL33, NECTIN4-AS1, ACSM2B, GYG2P1, GABRP, ANKRD36BP2, RP11-1217F2.17, MYORG, CD1A, ABCC9,
TIGIT, POU2AF1, TMC2, OR4A14P, RP11-566K19.12, C12orf76, C16orf54, ZSCAN30, PTPRC, SULT1B1, HERC2P8, ABHD12B, PNLIPRP1, CFAP69, EPB41L4A, CORIN, HERC2P5, RP11-74M13.4, NAALADL2, POTEC, AC073065.3, WDPCP, NFX1, CYP46A1, CCDC144A,
CTC-281F24.3, ATP5F1AP10, ANKRD26P1, HYAL4, ATP9B, CCDC125, KLRD1, RP11-307A17.2, MX2, SLC35E3, TPH2, PIK3C2G, RP11-526A4.1, PLA2G7, ACKR2, PPP5D1P, MTCO3P31, CCDC30, HNRNPA1P54, SLFN12L, PCDHA4, GALR1, GRIN2B, FBXO24, MAB21L3,
WHAMMP2, MORC4, DYNAP, MGAT4C, ERVW-1, INO80C, AL596220.1, RP11-504P24.3, SLC19A3, MUC4, ZNF585B, RPL3L, MTND2P13, ZNF506, ZNF44, IQCF3, ASTN2, CCDC169, C5AR1, FAR2P1, PMM2, AL138479.3, CASP10, UTS2B, ZC3H11D,
SCIN, IFIT2, TNFRSF9, ALPK1, SPC25, TCAF2, AKR1B15, LST1, GIMAP1, MTCO3P13, MYOM3, S100A7A, CMSS1, C4BPB, CDC20B, GPR82, OR11A1, CYB5R5, TAC4, FAM228B, TRPV3, STK33, MACC1, GLIPR1L2, ZNF773,
NXNL2, CHST12, KIF6, TBC1D8B, C10orf53, FSIP2, ADAMTS4, ADAM29, TDRD12, HYKK, WHAMMP3, RP11-574M7.1, AL356289.1, ZNF630, RP11-455G16.1, SHISAL2A, CACNB4, GSTM2, FOXL2NB, TEX9, KIR3DX1, FAM169BP, SIGLEC8, KLF8, HTN1,
SEC14L6, CALB1, TMPRSS11BNL, NCKAP1L, UGT2B15, RP5-1000K24.2, MUC12, OR7A5, TPTEP1, OR7E94P, ADH4, CPN2, RP4-771M4.2, MS4A2, ASB3, CHMP1B2P, COG6, OLR1, FBXL2, SKINT1L, ITK, FIRRM, CYP2C9, SLC14A2, ABO,
SIGLEC10, KYNU, BTNL9, EFHC1, RP11-536C10.3, IGFL2, SLC11A1, HTN3, CNR2, TPM4P1, KCNV1, FCGR2B, RAET1M, MROH7, PRLHR, SFTPB, FRK, ATP10B, AC004980.9, SEL1L2, LRTOMT, NADSYN1, LCLAT1, ERICH3, ITGAD,
SPATA31D1, ABCC13, AL354828.1, FGF13, GAB3, MS4A10, ANKRD20A8P, ZKSCAN3, FTO, SFT2D2, XKR9, SPATA6L, NLRP8, ARHGAP15, TPM3P9, ANKRD20A3P, CLEC4E, MTCO1P1, EPPIN, FCAR, TESPA1, MTND5P11, ACSF3, THUMPD1, ADGRE2,
SLC38A6, ADAM32, HLA-L, NPAP1, CHST6, CTD-2311M21.2, KPNA5, CCT6B, MTND6P14, RHOH, NPB, RPL39L, ZNF480, RP11-421K23.1, KLHL6, RP11-402K9.1, PLEKHD1, MOSPD2, ZNF19, CYP2B6, TMEM236, AC008072.1, RGS13, CFAP251, LILRB4

Transcription factor: ZNF571 (zinc finger protein 571)
